Organism: Homo sapiens
Source: Harmonizome dataset GO Biological Process Annotations 2023
Set type: biological process
Association: gene-biological process associations from curated gene annotations
Measurement: association by literature curation

Genes (119):
ANKRD31 ATRX AURKA AURKB AURKC BIRC5 BTC CD28 CDC14A CDC14B CDC14C CDC25B CDC42 CDC6 CDC7 CDCA8 CENPV CEP120 CEP295 CIT CPAP CSPP1 CUL3 CXCR5 DBF4
DBF4B DDX11 DMRT1 DRD2 DRD3 DYNC1H1 DYNC1LI1 E2F7 E2F8 ECT2 EDN1 EDN3 EGF EPGN EREG FEN1 GEN1 GIPC1 GPSM2 IGF1 IGF2 IL1A IL1B INCENP INO80
INS INSR KIF14 KIF20B KIF23 LRP5 MAD1L1 MAD2L1 MAP10 MAP3K20 MRGPRX2 NCAPD2 NCAPD3 NCAPG NCAPG2 NCAPH NCAPH2 NDC80 NPM2 NSFL1C NUDT16 NUMA1 NUP62 NUSAP1 OOEP
OPN1LW OPN1MW OR1A2 OR2A4 PCID2 PDGFB PDGFRB PHIP PKN2 PKP4 PLK4 PLSCR1 PRKCE RACGAP1 RAD18 RAD21 RANBP1 RGCC RHNO1 RHOA RRM1 RRM2B RXFP3 SASS6 SIRT2
SMC2 SMC4 SMC5 SMC6 SOX15 SPAG5 SPAST SSTR5 STIL SVIL TAS1R2 TAS2R13 TGFA TPR UBXN2B USP19 WIZ XRCC3 ZNF16

Set: positive regulation of cell cycle process
Any process that increases the rate, frequency or extent of a cellular process that is involved in the progression of biochemical and morphological phases and events that occur in a cell during successive cell replication or nuclear replication events. (Gene Ontology, GO_0090068)
Link: http://amigo.geneontology.org/amigo/term/GO_0090068
